Organism: Homo sapiens
Source: miEAA, NPInter mature

microRNAs (8):
- hsa-miR-367-3p
- hsa-miR-382-5p
- hsa-miR-92b-3p
- hsa-miR-25-3p
- hsa-miR-363-5p
- hsa-miR-136-3p
- hsa-miR-106a-3p
- hsa-miR-92a-1-5p

microRNA set: RP11-757F18.5
